Long Clavicle
Homo sapiens, Harmonizome dataset DisGeNET Gene-Phenotype Associations

Link: https://www.disgenet.org/browser/0/1/0/C0426808
Set type: phenotype
Association: gene-phenotype associations curated from genetic association studies
Measurement: genetic association by data aggregation from genome-wide association and other genetic association studies

Genes (9):
CHRNG COL11A1 CSPP1 HPGD KIAA0586 LBR SETBP1 TBCE TBX15
